# TLE5 (TLE family member 5, transcriptional modulator)

Organism: Homo sapiens
Source: TFLink, small-scale evidence

Targets (3):
- EPHA3 (EPH receptor A3): inferred by curator [TRRUST]; PMID 29087512, 20676368
- LEF1 (lymphoid enhancer binding factor 1): inferred by curator [TRRUST]; PMID 29087512, 20676368
- RND3 (Rho family GTPase 3): inferred by curator [TRRUST]; PMID 23546594, 29087512
